Cell type: Central memory T cell precursor, Stomach, Gastric Cancer
Species: Homo sapiens
Database: CellMarker 2.0
Papers: Single-cell RNA sequencing reveals a pro-invasive cancer-associated fibroblast subgroup associated with poor clinical outcomes in patients with gastric cancer. Theranostics 2022 (PMID 34976204)
Tissue: Stomach
Condition: Gastric Cancer

Marker genes (1):
- TCF7 (transcription factor 7): experiment (PMID 34976204)
